Organism: Mus musculus
Source: miEAA, GO Annotations indirect mature

microRNAs (6):
mmu-miR-129-5p mmu-miR-1897-5p mmu-miR-199a-5p mmu-miR-362-5p mmu-miR-5124a mmu-miR-541-5p

microRNA set: regulation of membrane hyperpolarization (GO:1902630)
